GO term: L-cysteine biosynthetic process
Species: Escherichia coli K-12
Database: Gene Ontology annotations
Description: The chemical reactions and pathways resulting in the formation of L-cysteine, 2-amino-3-mercaptopropanoic acid.
Identifier: GO:0019344
Synonyms: cysteine anabolism; cysteine biosynthesis; cysteine formation; cysteine synthesis
Parent terms: is a sulfur amino acid biosynthetic process; is a serine family amino acid biosynthetic process; is a proteinogenic amino acid biosynthetic process
Aspect: biological process
Evidence codes: IBA biological aspect of ancestor; IDA direct assay; IEA electronic annotation; NAS non-traceable author statement

Genes annotated directly (11):
- cbl (DNA-binding transcriptional activator Cbl): involved in, IBA
- cysB (DNA-binding transcriptional dual regulator CysB): involved in, IBA
- cysE (serine acetyltransferase): involved in, IEA
- cysI (sulfite reductase, hemoprotein subunit): involved in, NAS PMID:4144254
- cysJ (sulfite reductase, flavoprotein subunit): involved in, NAS PMID:4144254; IEA
- cysK (cysteine synthase A): involved in, IEA; IBA
- cysM (cysteine synthase B): involved in, IEA; IBA
- cysZ (sulfate:H(+) symporter): involved in, IDA PMID:24657232; IBA; IEA
- metB (O-succinylhomoserine(thiol)-lyase/O-succinylhomoserine lyase): involved in, IBA
- wcaB (colanic acid biosynthesis acetyltransferase WcaB): involved in, IEA
- yhfS (putative aminotransferase YhfS): involved in, IEA

Complexes and other annotated entities (1):
- Sulfite reductase [NADPH] complex: involved in, NAS PMID:4144254
